Compound: RESINIFERATOXIN
Species: Homo sapiens
Database: DGIdb

Targets (4):
- ITGAL (integrin subunit alpha L): NCI
- KCNA5 (potassium voltage-gated channel subfamily A member 5): blocker; GuideToPharmacology
- NOS1 (nitric oxide synthase 1): NCI
- TRPV1 (transient receptor potential cation channel subfamily V member 1): activator, agonist; ChEMBL, GuideToPharmacology, TTD, TdgClinicalTrial
